# Abnormal Epidermal Lamellar Body Morphology MP:0009608

Organism: Mus musculus
Source: Enrichr library MGI Mammalian Phenotype Level 4 2024
Set type: genes associated with a phenotype
Resource: http://www.informatics.jax.org/

Genes (12):
Abca12, Cd44, Cers3, CYP4F22, Dgat2, Elovl1, Nin, Pnpla1, Rarg, Scd1, Snap29, Zfp750
